increased parathyroid gland tumor incidence
Mus musculus, Mouse Genome Informatics, Mammalian Phenotype annotations of single-gene genotypes

greater than the expected number of neoplams in the parathyroid gland occurring in a specific population in a given time period

Identifier: MP:0010321
Synonyms: increased parathyroid gland tumour incidence
Parent terms: is a abnormal parathyroid gland morphology; is a increased gland tumor incidence
Child terms with annotated genes: increased parathyroid adenoma incidence (2)

Genes whose perturbation gives this phenotype (2):
- Cdc73 (cell division cycle 73, Paf1/RNA polymerase II complex component): Cdc73<Gt(RRE190)Byg>/Cdc73<+> PMID:28288139
- Men1 (multiple endocrine neoplasia 1): Men1<tm1.1Ctre>/Men1<+> PMID:17409423; Men1<tm1Rvt>/Men1<+> PMID:19620250
